colon adenocarcinoma (part 1 of 2)
Rattus norvegicus, Rat Genome Database disease ontology annotations

A colon carcinoma that derives from epithelial cells of glandular origin.

Identifier: DOID:234
Synonyms: adenocarcinoma of colon; adenocarcinoma of the colon; colonic adenocarcinoma
Parent terms: is a colorectal adenocarcinoma; is a large intestine adenocarcinoma; is a colon carcinoma
Child terms with annotated genes: colon signet ring adenocarcinoma (1)
Evidence codes: IAGP association of genotype and phenotype; IEP expression pattern; IMP mutant phenotype; ISO sequence orthology

Genes annotated directly (297):
- Dctn1: ISO from ClinVar PMID:19506225
- Ppib (peptidylprolyl isomerase B): ISO from ClinVar PMID:25741868
- Bax: susceptibility, ISO PMID:9020077
- Msr1: ISO from ClinVar PMID:26046366
- Stat3: ISO from ClinVar; ISO PMID:22121102 | treatment, ISO PMID:32504672
- Ptgs1: ISO from ClinVar PMID:25741868
- Dscaml1 (DS cell adhesion molecule-like 1): ISO from ClinVar PMID:25741868
- Cdh23: ISO from ClinVar PMID:24033266
- Dmd: ISO from ClinVar PMID:18583217
- Cog2: ISO from ClinVar PMID:25741868
- Ubr5: ISO from ClinVar | ameliorates, ISO PMID:29296225 | severity, ISO PMID:28856538
- Ptpro: ISO from ClinVar PMID:25741868
- Pik3ca: ISO from ClinVar PMID:15016963; ISO PMID:17575153
- Nedd4l: ISO from ClinVar PMID:16199547
- Wrn (WRN RecQ like helicase): ISO from ClinVar PMID:25741868
- Lox: ameliorates, ISO PMID:21282564
- Syne1 (spectrin repeat containing nuclear envelope protein 1): ISO from ClinVar PMID:25741868
- Rnaseh2c: ISO from ClinVar PMID:25500883
- Retreg1 (reticulophagy regulator 1): ISO from ClinVar PMID:25741868
- C3: ISO from ClinVar PMID:25741868
- Eif2b3 (eukaryotic translation initiation factor 2B subunit gamma): ISO from ClinVar PMID:25741868
- Fig4: ISO from ClinVar PMID:25741868
- Akap9: ISO from ClinVar PMID:25741868
- Kat6a: ISO from ClinVar PMID:28492532
- Tubgcp4: ISO from ClinVar PMID:28492532
- Itga7 (integrin subunit alpha 7): ISO from ClinVar PMID:24033266
- Tmem126b: ISO from ClinVar PMID:17576681
- Clcn2: ISO from ClinVar PMID:25741868
- Prkg1: ISO from ClinVar PMID:25741868
- Ift172: ISO from ClinVar PMID:25741868
- Ext1: ISO from ClinVar PMID:10679937
- Dync2i2: ISO from ClinVar PMID:28492532
- Mapk3: ISO PMID:24691442
- Csde1: ISO from ClinVar PMID:28492532
- Dmxl2: ISO from ClinVar PMID:28492532
- Lss: ISO from ClinVar PMID:25741868
- Csf2: treatment, ISO PMID:10830715
- Atp2a1: ISO from ClinVar PMID:25741868
- Slc13a5: ISO from ClinVar PMID:25741868
- Tp73: ISO PMID:30420492
- Ccnf: ISO from ClinVar PMID:25741868
- Npc1: ISO from ClinVar PMID:25741868
- Runx1: ISO from ClinVar PMID:25741868
- Tmem67: ISO from ClinVar PMID:18414213
- Arsl: ISO from ClinVar PMID:25741868
- Stat1: ISO PMID:22121102; ISO from ClinVar PMID:28492532
- Csf1r: ameliorates, ISO PMID:24898549; ISO PMID:29436396; ISO PMID:32304779
- Stat6: ISO PMID:22121102
- Lamc1: ISO from ClinVar PMID:25741868
- Hmgb1: IEP PMID:20616616
- Abhd5: ISO PMID:30842415 | disease progression, ISO PMID:30842415
- Jak2: ameliorates, ISO PMID:22050790 | treatment, ISO PMID:32504672
- Gbf1: ISO from ClinVar PMID:25741868
- Ap4m1: ISO from ClinVar PMID:25741868
- Ar (androgen receptor): ISO from ClinVar PMID:25741868
- Tns2: ISO from ClinVar PMID:28492532
- Bcl2: treatment, ISO PMID:32504672
- Lrba: ISO from ClinVar PMID:25741868
- Gnpat: ISO from ClinVar PMID:25741868
- Casz1: ISO from ClinVar PMID:25741868
- Trappc11: ISO from ClinVar PMID:23830518
- Tet2: ISO PMID:31057717
- Sik1 (salt-inducible kinase 1): ISO from ClinVar PMID:25741868
- Pigg: ISO from ClinVar PMID:16199547
- Notch2: ISO from ClinVar PMID:25741868
- Sord: ISO from ClinVar PMID:25741868
- Smc2: severity, ISO PMID:23095742
- Invs: ISO from ClinVar PMID:25741868
- Pik3r3: treatment, ISO PMID:24632606
- Pold1: ISO from ClinVar PMID:17576681
- Kif14: ISO from ClinVar PMID:28492532
- Cep63: ISO from ClinVar PMID:18414213
- Cep164 (centrosomal protein 164): ISO from ClinVar PMID:25741868
- Tnxb: ISO from ClinVar PMID:25741868
- Col9a3: ISO from ClinVar PMID:25741868
- Notch3: ISO from ClinVar PMID:25741868
- Fam98c: ISO from ClinVar PMID:28492532
- Ep300: ISO from ClinVar PMID:15706485
- Nfatc1: ISO from ClinVar PMID:25741868
- Dnah9: ISO from ClinVar PMID:25741868
- Acad9: ISO from ClinVar PMID:25741868
- Il17rc: ISO from ClinVar PMID:25741868
- Crb1: ISO from ClinVar PMID:25097241
- Rb1: ISO from ClinVar PMID:10991691
- Neb: ISO from ClinVar PMID:25203624
- Cars2: ISO from ClinVar PMID:25741868
- Naip6 (NLR family, apoptosis inhibitory protein 6): exacerbates, ISO PMID:31964418
- Mapk1: ISO PMID:24691442
- Aco2: ISO from ClinVar PMID:25741868
- Rnf43: ISO from ClinVar PMID:25741868
- Vwf: ISO from ClinVar PMID:17190853
- Szt2: ISO from ClinVar PMID:25741868
- Arid1a: disease progression, ISO PMID:26980037
- Pcsk5: ISO from ClinVar; ISO PMID:19737405
- Tgfb1 (transforming growth factor, beta 1): disease progression, ISO PMID:9019169
- Diaph3: ISO from ClinVar PMID:28492532
- Nsmf: ISO from ClinVar PMID:25741868
- Asxl1: ISO from ClinVar PMID:28492532
- Mars1: ISO from ClinVar PMID:25741868
- Nup205: ISO from ClinVar PMID:25741868
- Cdk5rap2: ISO from ClinVar PMID:18414213
- Fech (ferrochelatase): ISO PMID:28075030
- Pole: ISO from ClinVar PMID:25741868
- Cdc14a: ISO from ClinVar PMID:24033266
- Col4a1: ISO from ClinVar PMID:22522439
- Daxx: ISO PMID:16569639
- Phyh: ISO from ClinVar PMID:14974078
- Eef2: ISO PMID:19360331
- Phgdh: ISO from ClinVar PMID:25741868
- Sp110: ISO from ClinVar PMID:25741868
- Rnasel: ISO from ClinVar | severity, ISO PMID:23567782
- Calr: ISO from ClinVar; ISO PMID:18812201
- Piga: ISO from ClinVar PMID:10087994
- Srsf6: ISO PMID:9865741
- Trappc9: ISO from ClinVar PMID:25741868
- Slc17a5: ISO from ClinVar PMID:25741868
- Tert: ISO from ClinVar | treatment, ISO PMID:19903903
- Clpb: ISO from ClinVar PMID:25741868
- Kank1: ISO from ClinVar PMID:25741868
- Dnah1: ISO from ClinVar PMID:28492532
- Hk1: ISO from ClinVar PMID:25741868
- Ppp2r1a: ISO from ClinVar PMID:25741868
- Spink1: ISO from ClinVar PMID:10691414
- Lig1: ISO from ClinVar PMID:24033266
- Tcf3: ISO from ClinVar PMID:25741868
- Il21: treatment, ISO PMID:17695518
- F12: ISO from ClinVar PMID:17576681
- Map2k7: ISO PMID:18436711
- Ncor1: ISO from ClinVar PMID:25741868
- Lyst: ISO from ClinVar PMID:25741868
- Mtmr2: ISO from ClinVar PMID:25741868
- Col7a1: ISO from ClinVar PMID:25741868
- Chd4: ameliorates, ISO PMID:28486105
- Trak1: ISO from ClinVar PMID:28492532
- Aldh18a1: ISO from ClinVar PMID:17576681
- Ndufs1 (NADH:ubiquinone oxidoreductase core subunit S1): ISO from ClinVar PMID:25741868
- Myh14: ISO from ClinVar PMID:24033266
- Smchd1: ISO from ClinVar PMID:25741868
- Phka2: ISO from ClinVar PMID:17689125
- Sbds: ISO from ClinVar PMID:12496757
- Gstk1: ISO PMID:30092668
- Rab3gap2: ISO from ClinVar PMID:25741868
- Tbk1: ISO from ClinVar PMID:25741868
- Col1a1: ISO from ClinVar PMID:16879195
- Sparc: ISO from ClinVar PMID:25741868
- Vegfc: IEP PMID:18424890
- Gucy2c: ISO from ClinVar PMID:25741868
- Dpyd: ISO from ClinVar PMID:10071185
- Mmp2: ISO PMID:22419013
- P3h1: ISO from ClinVar PMID:25741868
- Afg2a: ISO from ClinVar PMID:25741868
- Cyp24a1: ISO PMID:27793774
- Kdm6a: ISO from ClinVar PMID:28492532; ISO PMID:33174323
- Npr2: ISO from ClinVar PMID:28492532
- Sos2: ISO from ClinVar PMID:25741868
- Apc: IMP PMID:17360473; ISO from ClinVar PMID:11247896
- Atrx: ISO from ClinVar PMID:28492532
- Msh6: ISO from ClinVar PMID:23047549
- Myd88: exacerbates, ISO PMID:18538140
- Cacna1f: ISO from ClinVar PMID:11281458
- Egln3: ISO from ClinVar PMID:25741868
- Nox1: ISO from ClinVar PMID:25741868
- Ccdc88c (coiled-coil and HOOK domain protein 88C): ISO from ClinVar PMID:18414213
- Pla2g4a: ISO from ClinVar PMID:25741868
- Exo1: ISO from ClinVar PMID:28492532
- Mocs1: ISO from ClinVar PMID:28492532
- Fanca: ISO from ClinVar PMID:15643609
- Hal: ISO from ClinVar PMID:28492532
- Mgmt: IEP PMID:16886601
- Gata1: ISO PMID:31069596
- Srsf5: ISO PMID:9865741
- Gsto1: ISO PMID:30092668
- Mir155: treatment, ISO PMID:29535520
- C1qc: ISO from ClinVar PMID:25741868
- Btk: ISO PMID:31402962
- Fosl2: ISO PMID:22419013
- Otof: ISO from ClinVar PMID:19250381
- Ctnnb1: IAGP PMID:16886601
- Pdgfrb: ISO from ClinVar PMID:25741868
- Rab3gap1: ISO from ClinVar PMID:25741868
- Brwd3: ISO from ClinVar PMID:25741868
- Sptan1: ISO from ClinVar PMID:25741868
- Cfi: ISO from ClinVar PMID:17576681
- Baz2b: ISO from ClinVar PMID:28492532
- Brd2: ISO from ClinVar PMID:28492532
- Lama5: ISO from ClinVar PMID:25741868
- Pex16: ISO from ClinVar PMID:28492532
- Lamb2 (laminin subunit beta 2): ISO from ClinVar PMID:20556798
- Stat5a: ISO from ClinVar; ISO PMID:22121102
- Elac2: ISO from ClinVar PMID:28492532
- Tor1aip1: ISO from ClinVar PMID:25741868
- Por: ISO from ClinVar PMID:28492532
- Gstp1: ISO PMID:30092668
- Lias: ISO from ClinVar PMID:25741868
- Palb2: ISO from ClinVar PMID:17200668
- Hoga1: ISO from ClinVar PMID:17576681
- Atp13a2: ISO from ClinVar PMID:18414213
- Aars2: ISO from ClinVar PMID:25741868
- Rubcn: ISO from ClinVar PMID:25741868
- Ankrd11: ISO from ClinVar PMID:25741868
- Dse: ISO from ClinVar PMID:25741868
- Agrn: ISO from ClinVar PMID:25741868
- Notch1: ISO from ClinVar PMID:15472075
- Rpgr: ISO from ClinVar PMID:24033266
- Dock8: ISO from ClinVar PMID:24033266
- Depdc5: ISO from ClinVar PMID:25741868
- Zfyve26: ISO from ClinVar PMID:25741868
- Stat5b: ISO PMID:22121102
- Fosl1: ISO PMID:22419013
- Adamts10: ISO from ClinVar PMID:25741868
- Ndufa9: ISO from ClinVar PMID:28492532
- Ranbp2: ISO from ClinVar PMID:28492532
- Acot9: ISO from ClinVar PMID:25741868
- Anxa7: ISO PMID:17708571
- Src: ameliorates, ISO PMID:21282564
- Cog6 (component of oligomeric golgi complex 6): ISO from ClinVar PMID:28492532
- Dnajb11: ISO from ClinVar PMID:25741868
- Ift81: ISO from ClinVar PMID:25741868
- Cacna1d (calcium voltage-gated channel subunit alpha1 D): disease progression, ISO PMID:29079724
- Tmem126a: ISO from ClinVar PMID:25741868
- Taldo1: ISO from ClinVar PMID:25741868
- Chd1l: ISO from ClinVar PMID:28492532
- Dgat1: ISO from ClinVar PMID:23114594
- Tp53: ISO from ClinVar PMID:11793474
- Cd8a: ISO from ClinVar PMID:17576681
- Actn4: ISO from ClinVar PMID:25741868
- Diaph1: ISO from ClinVar PMID:24033266
- Fh: ISO from ClinVar PMID:16972175
- Foxa1: ISO PMID:32839292
- Mvd: ISO from ClinVar PMID:25741868
- Cdh2: ISO from ClinVar PMID:25741868
- Cacna1h: ISO from ClinVar PMID:25741868
- Pkp2: ISO from ClinVar PMID:17041889
- Fras1: ISO from ClinVar PMID:25741868
- Aars1: ISO from ClinVar PMID:16199547
- Syt2 (synaptotagmin 2): ISO from ClinVar PMID:25741868
- Ndufv3: ISO from ClinVar PMID:24033266
- Ca12: ISO from ClinVar PMID:25741868 | disease progression, ISO PMID:35847888
- Pfas: ISO from ClinVar; ISO PMID:6722784
- Frem1: ISO from ClinVar PMID:25741868
- Sec24d: ISO from ClinVar PMID:25741868
- Mlph: ISO from ClinVar PMID:28492532
- Slc22a18 (solute carrier family 22, member 18): ISO from ClinVar | ameliorates, ISO PMID:26196590
- Vps13b: ISO from ClinVar PMID:16648375
- Kif26b: ISO from ClinVar PMID:25741868
- Zfyve27: ISO from ClinVar PMID:16826525
- Thada: ISO from ClinVar PMID:25741868
- Tbck: ISO from ClinVar PMID:16199547
- Cd101: ISO from ClinVar PMID:25741868
- Dock6: ISO from ClinVar PMID:25741868
- Nbea: ISO from ClinVar PMID:25741868
- Ogdh: ISO from ClinVar PMID:28492532
- Mpzl2 (myelin protein zero-like 2): ISO from ClinVar PMID:25741868
- Slc22a5: ISO from ClinVar PMID:18673259
- Mfn2: ISO from ClinVar PMID:16043786
- Zcchc8: ISO from ClinVar PMID:25741868
- Wnk4: ISO from ClinVar PMID:25741868
- Ttn: ISO from ClinVar PMID:23861362
- Ercc2: ISO from ClinVar PMID:15982307
- Vps45: ISO from ClinVar PMID:25741868
- Chd2: ISO from ClinVar PMID:28492532
- Mlh1: ISO from ClinVar PMID:08808596
- Aprt: ISO from ClinVar PMID:25741868
- Nars2: ISO from ClinVar PMID:25741868
- Ogt: ISO from ClinVar PMID:28492532
- Rac1: ISO PMID:10597294 | treatment, ISO PMID:19561401
- Xdh: ISO from ClinVar PMID:25741868
- Gpt2: ISO from ClinVar PMID:25741868
- Pacs1 (phosphofurin acidic cluster sorting protein 1): ISO from ClinVar PMID:25741868
- Phka1: ISO from ClinVar PMID:25741868
- Cfap418: ISO from ClinVar PMID:28492532
- Pnkp: ISO from ClinVar PMID:20118933
- Tbxas1: ISO from ClinVar PMID:25741868
- Slc6a8: ISO from ClinVar PMID:28492532
- Nos2: ISO PMID:22419013
- Ndufs4: ISO from ClinVar PMID:28492532
- Nexn: ISO from ClinVar PMID:17576681
- Gstt1: ISO PMID:30092668
- Rnaset2: ISO from ClinVar; ISO PMID:30842415
- Ipo8: ISO from ClinVar PMID:25741868
- Pacs2: ISO from ClinVar PMID:25741868
- Col4a2: ISO from ClinVar PMID:25741868
- Ift74: ISO from ClinVar PMID:28492532
- Med23: ISO from ClinVar PMID:25741868
- Serac1: ISO from ClinVar PMID:25741868
- Serpina1: ISO from ClinVar PMID:24033266
- Rnaseh1: ISO from ClinVar PMID:25741868
- Polr3a: ISO from ClinVar PMID:25741868
- Apc<Pirc>: IMP PMID:17360473
- Srsf4: ISO PMID:9865741
- Mmp9 (matrix metallopeptidase 9): ISO PMID:22419013
- Plcg2 (phospholipase C, gamma 2): ISO from ClinVar PMID:25741868
- Lama3: ISO from ClinVar PMID:28492532
- C2cd3: ISO from ClinVar PMID:25741868
- Hmgcs2: ISO from ClinVar PMID:16199547
- Duox2: ISO from ClinVar PMID:12110737
- Setd2: ISO from ClinVar PMID:25741868

Genes annotated directly: ISO from ClinVar (2794):
A1cf, Aacs, Aasdh, Abca12, Abca13, Abca2, Abca3, Abca5, Abca6, Abca7, Abca8, Abcb6, Abcb9, Abcc2, Abcc3, Abcg1, Abhd4, Abhd6, Abi3, Abi3bp, Ablim1, Abtb1, Acaa1a, Acaca, Acacb,
Acad10, Acad8, Acan, Acap3, Acat1, Acat2, Ace2, Ache, Aco1, Acot11, Acot13, Acot7, Acox3, Acsl1, Acsm1, Acss1, Acss2, Acss3, Actn1, Actr10, Actr2, Actr6, Adamts15, Adamts16, Adamts18,
Adamts7, Adamts9, Adamtsl3, Adck2, Adck5, Adcy4, Adcy7, Add3, Adgrb3, Adgre5, Adgrf5, Adgrg7, Adgrl2, Adh5, Adprm, Adtrp, Afdn, Aff1, Aff3, Aff4, Afg2b, Agap3, Agbl4, Aggf1, Agk,
Agl, Ago1, Ago2, Agpat1, Agpat5, Agps, Agr3, Ahctf1, Ahcyl2, Ahdc1, Ahnak2, Aicda, Aifm3, Aim2, Ak2, Akap11, Akap6, Akna, Akr1b10, Akr1c1, Akt1, Akt1s1, Alad, Alas1, Alcam,
Aldh3b1, Aldh4a1, Aldh5a1, Aldh9a1, Aldoc, Alg11, Alg6, Alg9, Alkbh8, Alox12b, Alox15b, Alox5, Ambp, Ammecr1l, Amot, Ampd2, Ampd3, Amz2, Angpt1, Ankar, Ankib1, Ankle2, Ankmy1, Ankmy2, Ankrd10,
Ankrd12, Ankrd13a, Ankrd16, Ankrd17, Ankrd22, Ankrd26, Ankrd27, Ankrd28, Ankrd39, Ankrd40, Ankrd44, Anks1a, Ano1, Ano10, Ano6, Anp32e, Anxa13, Anxa3, Anxa4, Aox1, Ap1m2, Ap3d1, Ap3m1, Apaf1, Apbb2,
Apip, Aplp1, Aplp2, Appl1, Appl2, Aqp7, Arap1, Arel1, Arfgap1, Arfgef2, Arfgef3, Arfip1, Arfrp1, Arhgap10, Arhgap12, Arhgap30, Arhgap33, Arhgap4, Arhgap42, Arhgap44, Arhgef1, Arhgef10l, Arhgef11, Arhgef12, Arhgef16,
Arhgef26, Arid2, Arid3b, Arid4a, Arih2, Ark2n, Arl11, Arl5a, Arl6ip6, Arl8b, Arln, Arrb2, Art3, Art4, Art5, Asah1, Asap2, Asb2, Ascc2, Asl, Asphd1, Aspscr1, Atad2b, Atad3a, Atf2,
Atf3, Atg10, Atg16l1, Atg2a, Atg9a, Atic, Atmin, Atosa, Atox1, Atp10a, Atp10d, Atp11a, Atp11b, Atp13a1, Atp13a3, Atp1b1, Atp2a2, Atp2b1, Atp2c1, Atp2c2, Atp5f1a, Atp5if1, Atp5mc2, Atp5mc3, Atp5mj,
Atp5mj-ps1, Atp6v0a2, Atp6v0b, Atp6v1a, Atp6v1c2, Atp7b, Atp8b1, Atp8b4, Atp9b, Atpsckmt, Atr, Atrnl1, Atxn1, Atxn2l, Atxn3, Aven, Avil, Axin1, Axin2, Azin1, B2m, B3galnt1, B3glct, B4galnt4, Babam1,
Babam2, Bace2, Bach1, Bak1, Bank1, Banp, Bard1, Baz2a, Bbs1, Bbs9, Bbx, Bcas3, Bccip, Bckdk, Bcl11b, Bcl2l12, Bcl2l14, Bcl3, Bcl9, Bcl9l, Bclaf1, Bclaf3, Bcr, Bcs1l, Bdp1,
Best2, Bicd2, Bicral, Bin3, Birc6, Bloc1s2, Bltp2, Bltp3b, Bmal2, Bmf, Bmp1, Bmp5, Bmpr2, Bnip2, Bod1l1, Bptf, Brcc3, Brd7, Brd8, Brf2, Bri3bp, Brms1, Brsk1, Brwd1, Bsn,
Btaf1, Btbd7, Btf3l4, Bud23, Bzw1, C17h6orf62, C19h19orf53, C1h11orf58, C1qtnf12, C2, C2cd5, C2h4orf33, C3h9orf78, C5, C5h1orf159, C7, Ca8, Cabin1, Cacnb1, Cactin, Cacul1, Cacybp, Camk2g, Camsap2, Camta1,
Canx, Capg, Capn2, Capn5, Caprin1, Caps, Carf, Carm1, Carmil2, Catsper2, Catsperd, Cbfa2t3, Cblc, Cbx8, Cc2d1a, Ccdc116, Ccdc124, Ccdc125, Ccdc149, Ccdc150, Ccdc171, Ccdc18, Ccdc28a, Ccdc57, Ccdc62,
Ccdc69, Ccdc77, Ccdc83, Ccdc9, Ccn4, Ccnb2, Ccndbp1, Ccne1, Ccng2, Ccnh, Ccni, Ccnl1, Ccnyl1, Ccs, Cct3, Cct4, Cct5, Cct6a, Ccz1, Cd160, Cd226, Cd300lg, Cd3d, Cd3e, Cd44,
Cd47, Cd6, Cd63, Cd68, Cd83, Cd99, Cdc14b, Cdc23, Cdc25a, Cdc25b, Cdc34, Cdc37l1, Cdc42bpb, Cdc42bpg, Cdc5l, Cdca2, Cdh1, Cdh11, Cdh17, Cdh19, Cdh3, Cdh4, Cdk10, Cdk17, Cdk5,
Cdk9, Cds1, Cdyl2, Celf2, Celsr1, Cemip2, Cenpm, Cenpp, Cep112, Cep120, Cep128, Cep131, Cep135, Cep162, Cep170, Cep192, Cep250, Cep295, Cep43, Cep55, Cep57l1, Ces2h, Cfap251, Cfap36, Cfap65,
Cfap69, Cfap91, Cfap97, Cfh, Chaf1a, Chaf1b, Chd1, Chd5, Chd7, Chd8, Chek2, Chi3l1, Chid1, Chit1, Chka, Chlsn, Chmp4b, Chmp4c, Chmp7, Chn2, Chordc1, Chrac1, Chrna10, Chrnb1, Chst15,
Chsy1, Chuk, Ciao3, Cib2, Cic, Cimip6, Cirbp, Cisd1, Ciz1, Clasp2, Clcn5, Clcn6, Clcn7, Clec16a, Clip1, Clk1, Clk3, Clmn, Clnk, Clspn, Clstn3, Cmas, Cmip, Cmpk1, Cmss1,
Cmtm4, Cnksr1, Cnksr3, Cnmd, Cnot1, Cnot11, Cnot6l, Cnot7, Cnot8, Cntln, Cntn3, Cntnap2, Cntnap5b, Cog1, Cog4, Col11a2, Col14a1, Col16a1, Col18a1, Col19a1, Col4a5, Col5a3, Col9a2, Colec11, Commd10,
Commd7, Copa, Copb1, Cope, Cops2, Cops3, Cops6, Copz1, Coq2, Coq6, Coro2a, Cox19, Cox6a1, Cox7c, Cox8a, Cpeb3, Cped1, Cpne2, Cpne3, Cpne7, Cps1, Cpsf1, Cpsf3, Cpt1a, Cpxm1
